Organism: Mus musculus
Source: MSigDB 2026.2.Mm, Mammalian Phenotype Ontology

Members (9):
Cpb2, Serpinf2, P2ry1, Fgg, Plat, Fcer1a, Hrg, Plau, Ptgs2

Gene set: MP_ABNORMAL_THROMBOLYSIS
altered ability to break up (lyse) blood clots that are restricting the blood flow
Exact source: MP:0003422
